Organism: Homo sapiens
Source: Harmonizome dataset CTD Gene-Disease Associations
Set type: disease
Association: gene-disease associations by manual literature curation
Measurement: association by literature curation

Genes (1):
- PVR (PVR cell adhesion molecule)

Gene list: Poliomyelitis
A viral infectious disease that results_in destruction located_in motor neurons, has_material_basis_in Human poliovirus 1, has_material_basis_in Human poliovirus 2, or has_material_basis_in Human poliovirus 3, which are transmitted_by ingestion of food or water contaminated with feces, or transmitted_by direct contact with the oral secretions. The infection has_symptom fever, has_symptom sore throat, has_symptom headache, has_symptom vomiting, has_symptom fatigue, has_symptom neck stiffness, has_symptom muscle spasms, and has_symptom acute flaccid paralysis. (Human Disease Ontology, DOID_4953)
Link: http://ctdbase.org/detail.go?type=disease&acc=MESH:D011051
